# interleukin-18 receptor complex

Organism: Homo sapiens
Source: Harmonizome dataset COMPARTMENTS Text-mining Protein Localization Evidence Scores
Set type: cellular component
Association: protein-cellular component associations from automated text-mining of biomedical literature
Measurement: association by text-mining

A protein complex that binds interleukin-18; comprises an alpha and a beta subunit. (Gene Ontology, GO_0045092)

Genes (9):
IL18RAP IL18 IL18BP STAT4 MAPK9 CSN2 TRAF6 MAPK14 STAT3
